# Arsenate Detoxification

Organism: Rattus norvegicus
Source: PathWhiz, Enrichment Map gene sets
Note: members projected from human orthologs

Genes (7):
- Aqp7 (aquaporin 7)
- Aqp9 (aquaporin 9)
- As3mt (arsenite methyltransferase)
- Gsto1 (glutathione S-transferase omega 1)
- Pnp (purine nucleoside phosphorylase)
- Slc2a1 (solute carrier family 2 member 1)
- Slc2a4 (solute carrier family 2 member 4)

Identifier: PW122396
